Organism: Homo sapiens
Source: Orphanet rare diseases and associated genes

Associated genes (1):
- ITGB2 (integrin subunit beta 2): disease-causing germline mutation(s)

Disease: Leukocyte adhesion deficiency type I
A form of leukocyte adhesion deficiency (LAD) characterized by life-threatening, recurrent bacterial infections, neutrophilia, and delayed detachment of the umbilical cord.
Identifier: ORPHA:99842
Parent terms: is a Rare immune disease with inflammatory bowel disease; is a Leukocyte adhesion deficiency
